Gene set: potassium channel activity (GO:0005267)
Species: Danio rerio
Database: FishEnrichr library GO Molecular Function 2018
Set type: genes annotated to a Gene Ontology molecular function

Genes (92):
- abcc8 (ATP binding cassette subfamily C member 8)
- abcc8b (ATP binding cassette subfamily C member 8b)
- abcc9 (ATP binding cassette subfamily C member 9)
- cngk (cyclic nucleotide-gated potassium channel)
- grik1a (glutamate ionotropic receptor kainate type subunit 1a)
- grik1b (glutamate ionotropic receptor kainate type subunit 1b)
- grik4 (glutamate ionotropic receptor kainate type subunit 4)
- grik5 (glutamate ionotropic receptor kainate type subunit 5)
- kcna1a (potassium voltage-gated channel subfamily A member 1a)
- kcna1b (potassium voltage-gated channel subfamily A member 1b)
- kcna2b (potassium voltage-gated channel subfamily A member 2b)
- kcna3a (potassium voltage-gated channel subfamily A member 3a)
- kcna4 (potassium voltage-gated channel subfamily A member 4)
- kcna6a (potassium voltage-gated channel subfamily A member 6a)
- kcna7 (potassium voltage-gated channel subfamily A member 7)
- kcnb1 (potassium voltage-gated channel subfamily B member 1)
- kcnb2a (potassium voltage-gated channel subfamily B member 2a)
- kcnc1a (potassium voltage-gated channel subfamily C member 1a)
- kcnc1b (potassium voltage-gated channel subfamily C member 1b)
- kcnc2 (potassium voltage-gated channel subfamily C member 2)
- kcnc3a (potassium voltage-gated channel subfamily C member 3a)
- kcnc4 (potpotassium voltage-gated channel subfamily C member 4)
- kcnd1 (potassium voltage-gated channel subfamily D member 1)
- kcnd2 (potassium voltage-gated channel subfamily D member 2)
- kcnd3 (potassium voltage-gated channel subfamily D member 3)
- kcnf1a (potassium voltage-gated channel, subfamily F, member 1a)
- kcnf1b (potassium voltage-gated channel modifier subfamily F member 1b)
- kcng1 (potassium voltage-gated channel modifier subfamily G member 1)
- kcng2 (potassium voltage-gated channel modifier subfamily G member 2)
- kcng3 (potassium voltage-gated channel modifier subfamily G member 3)
- kcng4a (potassium voltage-gated channel modifier subfamily G member 4a)
- kcng4b (potassium voltage-gated channel modifier subfamily G member 4b)
- kcnh1a (potassium voltage-gated channel subfamily H member 1a)
- kcnh1b (potassium voltage-gated channel subfamily H member 1b)
- kcnh2a (potassium voltage-gated channel subfamily H member 2a)
- kcnh3 (potassium voltage-gated channel subfamily H member 3)
- kcnh4a (potassium voltage-gated channel subfamily H member 4a)
- kcnh4b (potassium voltage-gated channel subfamily H member 4b)
- kcnh5a (potassium voltage-gated channel subfamily H member 5a)
- kcnh5b (potassium voltage-gated channel subfamily H member 5b)
- kcnh6a (potassium voltage-gated channel subfamily H member 6a)
- kcnh6b (potassium voltage-gated channel subfamily H member 6b)
- kcnh7a (potassium voltage-gated channel subfamily H member 7a)
- kcnh8 (potassium voltage-gated channel subfamily H member 8)
- kcnj11l (potassium inwardly rectifying channel subfamily J member 11, like)
- kcnk10a (potassium two pore domain channel subfamily K member 10a)
- kcnk10b (potassium two pore domain channel subfamily K member 10b)
- kcnk12 (potassium two pore domain channel subfamily K member 12)
- kcnk12l (potassium channel, subfamily K, member 12 like)
- kcnk13a (potassium two pore domain channel subfamily K member 13a)
- kcnk13b (potassium two pore domain channel subfamily K member 13b)
- kcnk15 (potassium channel, subfamily K, member 15)
- kcnk17 (potassium two pore domain channel subfamily K member 17)
- kcnk18 (potassium two pore domain channel subfamily K member 18)
- kcnk1a (potassium two pore domain channel subfamily K member 1a)
- kcnk1b (potassium two pore domain channel subfamily K member 1b)
- kcnk2a (potassium two pore domain channel subfamily K member 2a)
- kcnk2b (potassium two pore domain channel subfamily K member 2b)
- kcnk3a (potassium two pore domain channel subfamily K member 3a)
- kcnk3b (potassium two pore domain channel subfamily K member 3b)
- kcnk4a (potassium two pore domain channel subfamily K member 4a)
- kcnk5a (potassium two pore domain channel subfamily K member 5a)
- kcnk5b (potassium two pore domain channel subfamily K member 5b)
- kcnk6 (potassium two pore domain channel subfamily K member 6)
- kcnk7 (potassium two pore domain channel subfamily K member 7)
- kcnk9 (potassium two pore domain channel subfamily K member 9)
- kcnma1b (potassium calcium-activated channel subfamily M alpha 1b)
- kcnmb2a (potassium calcium-activated channel subfamily M alpha 2a)
- kcnq1.1 (potassium voltage-gated channel subfamily Q member 1, tandem duplicate 1)
- kcnq1.2 (potassium voltage-gated channel, KQT-like subfamily, member 1.2)
- kcnq2a (potassium voltage-gated channel subfamily Q member 2a)
- kcnq3 (potassium voltage-gated channel subfamily Q member 3)
- kcnq5a (potassium voltage-gated channel subfamily Q member 5a)
- kcnq5b (potassium voltage-gated channel subfamily Q member 5b)
- kcns3a (potassium voltage-gated channel modifier subfamily S member 3a)
- kcns3b (potassium voltage-gated channel modifier subfamily S member 3b)
- kcnt1a (potassium sodium-activated channel subfamily T member 1a)
- kcnt2a (potassium sodium-activated channel subfamily T member 2a)
- kcnv2a (potassium voltage-gated channel modifier subfamily V member 2a)
- kcnv2b (potassium voltage-gated channel modifier subfamily V member 2b)
- LOC100536252 (shaker-related potassium channel tsha2)
- LOC100537815 (potassium voltage-gated channel subfamily A member 2)
- si:ch211-247n2
- si:ch211-261a10
- si:ch211-38m6
- si:ch73-334d15
- si:dkey-192j17
- si:dkey-201i6
- si:dkey-21e5
- si:dkey-43k4
- si:rp71-39b20
- tmem175 (transmembrane protein 175)
